Relations of Homo sapiens HEMK1 in curated interaction databases, through Pathway Commons

HEMK1 interacts with AKAP8L (IntAct/BioGRID) [PMID 32296183]; ASCL3 (IntAct/BioGRID) [PMID 32296183]; CDC23 (IntAct/BioGRID) [PMID 25416956]; CHN1 (IntAct/BioGRID) [PMID 25416956, 31515488, 32296183]; CTAG1A (IntAct/BioGRID) [PMID 32296183]; CTAG1B (IntAct/BioGRID) [PMID 32296183]; CUL3 (BioGRID) [PMID 35563538]; DAZAP2 (IntAct) [PMID 32296183]; HEATR9 (IntAct/BioGRID) [PMID 32296183]; HNRNPH1 (BioGRID) [PMID 26760575]; INCA1 (IntAct/BioGRID) [PMID 32296183]; KRTAP19-1 (IntAct/BioGRID) [PMID 32296183]; MAGED1 (IntAct/BioGRID) [PMID 32296183]; MTRF1L (IntAct/BioGRID) [PMID 26186194, 28514442, 33961781]; NDUFS7 (IntAct/BioGRID) [PMID 28514442, 33961781]; NPTN (BioGRID) [PMID 33961781]; PEF1 (IntAct/BioGRID) [PMID 32296183]; PFDN5 (BioGRID) [PMID 33961781]; POU2AF1 (IntAct/BioGRID) [PMID 32296183]; PSMB4 (IntAct/BioGRID) [PMID 32296183]; S100B (BioGRID) [PMID 33961781]; SCGB2A2 (BioGRID) [PMID 33961781]; SERTAD3 (IntAct) [PMID 32296183]; SHOX (IntAct/BioGRID) [PMID 32296183]; SOHLH1 (IntAct/BioGRID) [PMID 32296183].
HEMK1 interacts with SPAG8 (IntAct) [PMID 32296183]; SPRYD7 (IntAct/BioGRID) [PMID 32296183]; SSR2 (BioGRID) [PMID 33961781]; TMCO3 (IntAct/BioGRID) [PMID 28514442, 33961781]; TRMT1 (IntAct/BioGRID) [PMID 28514442]; TUBGCP5 (IntAct/BioGRID) [PMID 32296183]; UBQLN2 (IntAct/BioGRID) [PMID 32296183]; UQCRFS1 (BioGRID) [PMID 33961781]; YTHDC1 (BioGRID) [PMID 34048709].